Organism: Rattus norvegicus
Source: DrugCentral

Targets (4):
- Ptger1 (prostaglandin E receptor 1): agonist; pKi 6.4; gpcr
- Ptger2 (prostaglandin E receptor 2): agonist; pKi 5.6; gpcr
- Ptger3 (prostaglandin E receptor 3): agonist; pEC50 8.38; gpcr
- Ptger4 (prostaglandin E receptor 4): agonist; pKi 6.2; gpcr

Compound: dinoprost
